actinic keratosis
Drosophila melanogaster, Alliance of Genome Resources disease annotations

White or pink lesions on the arms, hands, face, or scalp that arise from sun-induced DNA DAMAGE to KERATINOCYTES in exposed areas. They are considered precursor lesions to superficial SQUAMOUS CELL CARCINOMA.

Identifier: DOID:8866
Synonyms: actinic (solar) keratosis; actinic keratoses; senile hyperkeratosis; SK - solar keratosis; solar keratosis
Parent terms: is a pre-malignant neoplasm; is a keratosis
Evidence codes: IEA electronic annotation

Associated genes (5):
- CG11262 (uncharacterized protein): implicated via orthology, IEA based on OCA2 (Hsa)
- CG13801 (uncharacterized protein): implicated via orthology, IEA based on OCA2 (Hsa)
- CG31693 (uncharacterized protein): implicated via orthology, IEA based on OCA2 (Hsa)
- hoe1 (hoepel1): implicated via orthology, IEA based on OCA2 (Hsa)
- hoe2 (hoepel2): implicated via orthology, IEA based on OCA2 (Hsa)
